# GRHL2 (grainyhead like transcription factor 2) (part 3 of 4)

Organism: Homo sapiens
Source: UniBind robust binding sites
Method: ChIP-seq peaks with a well-placed motif match, within 1000 bases of a transcription start site; from most of the collection's experiments

Genes with a site, most supported first, continued:
MARK3 AL583722.2 ENSG00000279140 CLBA1 NUDT14 ENSG00000257622 ENSG00000279495 RPS20P33 CHRM5 ENSG00000280396 CDIN1 TSLIG3B AC022929.2 FSIP1 LOC105370941 BUB1B ENSG00000137843 IVD ITPKA LOC105370792 TGM5 PDIA3 CATSPER2P1 ELL3 SERF2
GOLM2 ENSG00000289277 DUOX1 ENSG00000259354 ENSG00000259602 GALK2 COPS2 ENSG00000259467 CYP19A1 DMXL2 TMOD2 AC026770.1 ENSG00000259709 PYGO1 ENSG00000285805 NEDD4 AC068726.1 TCF12 ENSG00000285253 TCF12-DT ENSG00000278513 ANXA2 TPM1 USP3-AS1 PPIB
MAP2K5 MAP2K5-DT ENSG00000260007 ANP32A TLE3 BBS4 HIGD2B ADPGK HCN4 LOC124903523 UBL7 UBL7-DT ENSG00000260103 AC012435.3 AC100835.1 CHRNA5 LOC128071545 MEX3B UBE2Q2P1 LINC00933 ENSG00000286505 PDE8A ABHD2 AC013565.3 MIR3174
ZNF710-AS1 U7 IDH2 ENSG00000259685 RN7SL346P CRTC3 AC091544.4 ARRDC4 LOC124903587 MEF2A AC015712.1 GCAWKR DDX11L10 MPG FAM234A PGAP6 RPL23AP5 CAPN15 ENSG00000277142 PIGQ NHLRC4 WFIKKN1 JMJD8 METRN MSLN
BAIAP3 TELO2 ZNF598 RAB26 PDPK1 SRRM2 LOC124900372 LINC01569 CORO7-PAM16 CORO7 UBALD1 NUDT16L1 CARHSP1 CARHSP1-DT USP7 GRIN2A DEXI AC009121.4 AC010654.1 ERCC4 AC009152.3 SMG1 ENSG00000260352 SYT17 TMC5
REXO5 DCUN1D3 METTL9 MOSMO AC092119.3 POLR3E SMG1P1 RRN3P3 ENSG00000291060 USP31 SCNN1B KATNIP GTF3C1 XPO6 SH2B1 SPNS1 ENSG00000261067 AC009093.4 ENSG00000198106 ENSG00000289029 PAGR1 SEPTIN1 ENSG00000280211 ZNF668 BCKDK
KAT8 AC135050.5 RUSF1 RUSF1-DT ACTG1P16 CYLD CYLD-AS1 MIR3181 ENSG00000287909 AC092140.1 MT2A PSME3IP1 ARL2BP AC009090.3 PLLP BEAN1-AS1 AC010542.2 ENSG00000260851 ENSG00000260650 E2F4 HSD11B2 AC009061.1 CTCF LOC100505942 ACD
PARD6A NUTF2 ENSG00000261884 ESRP2 AC020978.4 PDF NIP7 COG8 CYB5B EXOSC6 CALB2 CHST4 PHLPP2 AC009097.4 PSMD7 AC092718.4 GCSH ENSG00000260643 ENSG00000284512 GAN MLYCD SLC7A5 ENSG00000261226 ENSG00000205018 ACSF3
ENSG00000197912 ENSG00000198211 MC1R INPP5K PITPNA-AS1 AC090617.3 SGSM2 EMC6 TAX1BP3 MYBBP1A MINK1 ZFP3 ZFP3-DT TEKT1 YBX2 TMEM102 TNFSF13 AC016876.3 EIF4A1 ENSG00000264772 FXR2 PER1 SNORD118 PFAS MAP2K4
RPL21P122 PMP22 RASD1 MIEF2 TRIM16L PRPSAP2 EPN2 SPECC1-DT DHRS7B AC068418.1 TNFAIP1 IFT20 SPAG5 ENSG00000227543 RPL23A SSH2 AC023389.1 RNF135 SLFN5 AC022916.1 ENSG00000289211 SLFN12 SLFN13 LASP1 PSMD3
SNORD124 MIR6884 MED24 RARA CCR7 NAGLU ENSG00000266929 WNK4 TMEM106A UBTF SLC25A39 LOC124904009 RN7SL258P MEIOC HEXIM1 AC142472.1 FMNL1-AS1 MIR5089 AC018521.7 HOXB-AS1 TTLL6 ENSG00000251461 SLC35B1 AC015795.1 AC027801.3
AC009720.1 RSAD1 SPATA20 ANKRD40 TOB1 TOB1-AS1 ENSG00000263096 WFDC21P BCAS3 TBX2 AC005746.2 ENSG00000267280 MRC2 LOC107985020 AC080038.2 TACO1 DDX5 CEP95 RGS9 CACNG4 ENSG00000289877 PITPNC1 LINC01482 MAP2K6 ENSG00000266501
RNA5SP448 SLC16A5 JPT1 MRPS7 GGA3 MIF4GD MIF4GD-DT SAP30BP-AS1 H3-3B UNK MIR4738 ST6GALNAC2 SEPTIN9-DT BIRC5 ENSG00000267737 TIMP2 CANT1 CBX2 AC100791.2 AC116025.2 CCDC40 TBC1D16 SLC26A11 SGSH AC120024.1
FAAP100 NPLOC4 TSPAN10 SLC25A10 SIRT7 AC129510.2 HEXD OGFOD3 COLEC12 ENSG00000262001 LAMA1 AP000864.1 NDUFV2 ENSG00000265257 AP001120.1 GNAL CHMP1B ENSG00000279962 RBBP8-AS1 RPL23AP77 CDH2-AS1 AC007998.4 RMP24 ENSG00000278986 TPGS2
KIAA1328 PIK3C3 LINC00907 SMAD4 AC105105.4 AC015819.2 ZNF516-AS1 CDC34 AC005391.1 ENSG00000279753 GPX4 FAM174C PWWP3A UQCR11 ENSG00000267059 GNA15 HMG20B MATK SIRT6 PLIN5 ENSG00000290068 FUT3 CRB3 VAV1 ZNF558
MBD3L1 AC008734.2 ZNF426 ZNF426-DT TYK2 ATG4D MIR638 DOCK6 SWSAP1 AC024575.1 ECSIT ZNF627 ZNF441 ZNF69 ENSG00000213297 ZNF625 DHPS ENSG00000285589 TRIR HOOK2 DAND5 TRMT1 NACC1 RFX1 AC022098.4
AKAP8 AC005785.1 OR10H1 CIB3 KLF2 HAUS8 MAP1S ENSG00000273654 MAST3 IQCN UPF1 SUGP2 ARMC6 ZNF714 PLEKHF1 ANKRD27 RGS9BP GPATCH1 ENSG00000289378 AC008738.1 ZNF30 ENSG00000270876 USF2 U2AF1L4 PSENEN
ENSG00000267120 ARHGAP33 APLP1 SDHAF1 SYNE4 ZNF527 ZNF540 ZNF571 AC093227.1 CATSPERG AC005625.1 CAPN12 NCCRP1 IFNL1 LTBP4 SNRPA DMAC2 AC005392.1 ZNF575 ZNF576 IRGQ SRRM5 AC006213.2 ENSG00000267191 MIR4531
CBLC BCAM NECTIN2 RTN2 DACT3 DACT3-AS1 ARHGAP35 PLA2G4C SPHK2 RPL18 GYS1 RUVBL2 SNORD33 SNORD32A SNORD34 PRR12 PNKP ENSG00000269565 C19orf48P KLK8 ENSG00000269388 LINC01530 AC010328.1 NLRP12 ENSG00000228323
MIR935 SYT5 ZNF784 ZNF581 ENSG00000242411 ZNF583 ZNF8-ERVK3-1 ZNF8-DT ZNF8 SH3YL1 TMEM18 TMEM18-DT AC108488.1 ID2 AC093904.1 AC104794.4 RRM2 AC099344.2 LINC00570 MYCNUT SMC6 GEN1 HS1BP3-IT1 CENPA AGBL5-AS1
CAD NRBP1 KRTCAP3 CCDC121 GPN1 BABAM2 RBKS FOSL2 CLIP4 XDH DPY30 ENSG00000288937 SLC30A6 SLC30A6-DT TTC27 NDUFAF7 CEBPZ CDC42EP3 ENSG00000227028 COX7A2L HAAO ENSG00000288886 EPAS1 SOCS5 ENSG00000222005
EPCAM ENSG00000234690 LOC100506235 ERLEC1 ENSG00000115239 CFAP36 RNU1-32P ENSG00000228590 AC007381.2 ENSG00000289247 TMEM17 PELI1 ENSG00000226756 SPRED2 PLEK ENSG00000203395 SNRPG TIMCC AC022201.2 TPRKB AC073263.1 NECAP1P2 LBX2 LBX2-AS1 LRRTM1
SUCLG1 ENSG00000289076 LINC01964 C2orf68 ATOH8 CHMP3 EIF2AK3-DT TRIM43 ACTR1B LOC124900516 MITD1 MRPL30 MAP4K4 ENSG00000256637 MRPS9 MRPS9-AS2 FHL2 GCC2 CCDC138 AC011753.2 BUB1 LOC105373554 AC017002.6 SLC35F5 AC110769.2
DBI TMEM185B RALB ELOAP1 AC110926.2 IWS1 SMPD4 MZT2B ARHGEF4 ARHGEF4-AS1 FAM168B GPR39 ENSG00000228098 UBXN4 THSD7B HNMT ZEB2 LINC01911 ENSG00000228848 RPRM WDSUB1 GCA EIF3EP3 ERICH2 ENSG00000234350
GORASP2 PRKRA PJVK AC068196.1 DUSP19 NUP35 CALCRL SLC40A1 ANKAR CAVIN2 ENSG00000233766 SLC39A10 STK17B GTF3C3 ANKRD44 MARS2 PLCL1 TYW5 MAIP1 NIF3L1 PPIL3 ORC2 ENSG00000183308 STRADB TRAK2
MPP4 AC069148.1 ENSG00000289026 RAPH1 KLF7 ENSG00000223725 ENSG00000223433 LINC02862 XRCC5 ENSG00000233143 AAMP TMBIM1 ANKZF1 ATG9A GMPPA AC053503.5 EPHA4 AC079834.2 ENSG00000226539 WDFY1 ENSG00000286239 MRPL44 ENSG00000279015 LOC124907995 SP110
MIR1244-1 PDE6D EIF4E2 TIGD1 MIR5001 GIGYF2 ENSG00000237784 SH3BP4 MLPH ENSG00000289261 UBE2F SCLY AC124861.1 SNED1 MTERF4 ENSG00000289253 STK25 ENSG00000289555 D2HGDH AC114730.1 ZCCHC3 TCF15 C20orf202 AL359916.1 NOP56
MIR1292 PTPRA CENPB LINC01730 ENSG00000182621 LINC00687 BTBD3 AL160411.1 SEC23B LINC01431 NAPB CST9 GINS1 DUX4L37 ENSG00000277112 ENSG00000290900 FOXS1 POFUT1 PLAGL2 COMMD7 ENSG00000285382 AL031668.1 ITCH ENSG00000289720 EIF6
DLGAP4-AS1 RAB5IF RBL1 AL136172.1 MROH8 CTNNBL1 ACTR5 SACK1D LPIN3 CHD6 SGK2 KCNK15 LINC01260 AL118522.1 PI3 SLPI ELMO2 LOC100131496 SULF2 RNF114 AL161937.1 LINC01275 MIR4756 RNA5SP487 RAE1
RBM38 APCDD1L APCDD1L-DT MIR298 LOC105372703 TAF4 LOC105372705 SS18L1 AL499627.1 TCFL5 DIDO1 GID8 YTHDF1 PTK6 AL121829.2 ZBTB46 LKAAEAR1 AP001596.1 USP16 AF129075.2 TIAM1 TIAM1-AS1 SCAF4 LINC01690 ENSG00000159216
SETD4 ENSG00000236677 RPL23AP12 PSMG1 TFF1 PKNOX1 CFAP410 AP001062.2 SLX9 LINC01547 ENSG00000273796 MIR6815 LSS MCM3AP-AS1 TMEM121B HDHD5 HDHD5-AS1 ADA2 ESS2 HIRA MRPL40 TRMT2A RANBP1 DGCR6L AC007663.3
AC007663.4 KLHL22 IGLV1-51 RSPH14 RAB36 SUSD2 LHFPL7 LRP5L RASL10A TBC1D10A MTFP1 PES1 TCN2 ENSG00000254835 PATZ1 ENSG00000213888 EIF4ENIF1 YWHAH YWHAH-AS1 APOL6 APOL3 TXN2 FOXRED2 EIF3D MPST
TST LOC100506271 GGA1 POLR2F-AS1 PICK1 BAIAP2L2 DDX17 DMC1 GTPBP1 APOBEC3H RPL3 SLC25A17 RBX1 ZC3H7B Z93241.1 RNU12 UPK3A ATXN10 LOC730668 ENSG00000197182 MOV10L1 ENSG00000184423 IL5RA AC023483.1 ENSG00000291007
SRGAP3-AS3 CAMK1 AC022007.1 VGLL4 CAPN7 ANKRD28 AC090945.1 TBC1D5 LOC105376975 NGLY1 OXSM CMC1 CLASP2 PDCD6IP PDCD6IP-DT LRRFIP2 ENSG00000290046 GORASP1 TTC21A ENSG00000284669 AC099541.1 VIPR1 ENSG00000232354 SEC22C NKTR
POMGNT2 TCAIM AC104187.1 CDCP1 ALS2CL SETD2 ENSG00000227398 SMARCC1 SHISA5 COL7A1 ARIH2 ARIH2OS DAG1 GMPPB MST1R AC105935.1 HEMK1 ENSG00000285685 POC1A ALAS1 SPATA12 FLNB ATXN7 ENSG00000239926 ADAMTS9-AS2
LRIG1 SUCLG2 SUCLG2-DT RN7SL418P EIF4E3 SHQ1 PDZRN3-AS1 PDZRN3 ENSG00000278934 ENSG00000242741 RNU2-28P ARL13B PROS1 AC091212.1 FILIP1L LNP1 ABI3BP PCNP PHLDB2 AC117509.1 LINC02042 B4GALT4 CFAP91 ENSG00000285585 GOLGB1
ENSG00000288868 MYLK LOC105374088 TPRA1 PIK3R4 CPNE4 FAM76AP1 AC010207.1 STAG1 STAG1-DT NME9 RBP1 ZBTB38 EIF2AK1P1 ATR ENSG00000279320 TM4SF1-AS1 ERICH6 ERICH6-AS1 P2RY1 ENSG00000290079 LINC00880 RFKP6 RNU7-136P B3GALNT1
GOLIM4 AC069243.1 TERC Telomerase-vert PLD1 LINC00501 B3GNT5 DVL3 TMEM41A TMEM41A-DT LIPH MIR548AQ IGF2BP2 P3H2 P3H2-AS1 FGF12 PLAAT1 ENSG00000229155 LOC102724877 ENSG00000232874 XXYLT1 ENSG00000289747 PIGZ AC128709.1 SDHAP4
DRC9 RPL35A FGFRL1 SPON2 LETM1 NELFA TMEM128 ENSG00000289032 WFS1 ENSG00000286176 MRFAP1L2 LINC02482 LINC02481 KIAA0232 SLC2A9 RAB28 LINC00504 FGFBP1 ENSG00000286280 LAP3 KCNIP4 ENSG00000250039 ENSG00000289201 ATP5MGP3 STIM2
TMEM156 UBE2K PDS5A RHOH AC104066.4 AC096588.1 TMPRSS11BNL ENSG00000291282 DCK EPGN USO1 CNOT6L LOC101928893 ENSG00000284516 RPL7AP26 PYURF PIGY PIGY-DT FAM13A BMPR1B DAPP1 DNAJB14 MIR1255A BANK1 NFKB1
AF213884.3 SLC9B2 CENPE PPA2 GSTCD INTS12 NPNT ETNPPL ELOVL6 FAM241A LARP1B PABPC4L ENSG00000145391 AC112236.2 SLC10A7 ENSG00000288998 ENSG00000251418 TRIM2 ENSG00000288637 ENSG00000280284 PSME2P3 DDX60 SH3RF1 AC084724.1 NEK1
AHRR CCT5 ATPSCKMT RETREG1-AS1 ENSG00000272086 PRLR NADK2 GDNF DAB2 ENSG00000289699 AC008875.3 MOCS2 MOCS2-DT GZMOP CCNO CCNO-DT PLK2 RNF180 ENSG00000215006 ENSG00000244061 IQGAP2 AP3B1 JMY HOMER1 MIR4280
MEF2C-AS1 POLR3G ADGRV1 NR2F1 ENSG00000287447 ARB2A ARB2A-DT MCTP1 CAST LNPEP EFNA5 FBXL17 ENSG00000286503 RNU6-47P DTWD2 TNFAIP8 CSNK1G3 ENSG00000288766 CTXN3 ADAMTS19 ENSG00000249421 RAPGEF6 IRF1 IL4 AC005355.1
JADE2 DDX46 PITX1-AS1 MACROH2A1 AC026691.1 SIL1 SLC23A1 ANKHD1 ANKHD1-DT WDR55 ZMAT2 VTRNA1-2 PCDHGA9 RNF14 SPRY4 FGF1 ARHGAP26 RBM27 RBM27-POU4F3 AC116312.1 ABLIM3 AFAP1L1 ARHGEF37 PPARGC1B ENSG00000241907
GM2A GEMIN5 LSM11 EBF1 LINC02202 PWWP2A MAT2B ENSG00000253978 ENSG00000248222 ENSG00000279752 STK10 ENSG00000288737 ENSG00000253959 CPEB4 CLTB SNCB EIF4E1B UIMC1 MXD3 ENSG00000246334 DDX41 CLK4 CCDC86P2 MGAT4B RNF130
LINC01962 TRIM7 AC008443.4 TRIM52 ENSG00000248275 NQO2 NQO2-AS1 PSMG4 DDERMMAL LOC105374901 AL031123.5 TFAP2A-AS2 GCNT2 PAK1IP1 C6orf52 TMEM14C AL022724.2 NOL7 ENSG00000261071 GMPR ENSG00000286631 STMND1 NUP153 ENSG00000272269 LNC-LBCS
MRS2 GMNN LINC02980 H3C3 HFE H4C3 H4C4 H3C5P H2AC10P H2BC10 ENSG00000290789 HCG11 HMGN4 AL358933.1 ZSCAN16-AS1 PGBD1 ENSG00000289467 ENSG00000290051 SCAND3 SCAND3-AS1 HLA-F ENSG00000225864 RN7SL353P POU5F1 HCG27
AL662844.4 NFKBIL1 ATP6V1G2 ATP6V1G2-DDX39B C6orf47 FKBPL ENSG00000288747 SRPK1 MAPK14 ENSG00000229559 ZFAND3 ZFAND3-DT MDFI TFEB TOMM6 PEX39 KLHDC3 MEA1 ABCC10 POLR1C LRRC73 XPO5 POLH VEGFA ENSG00000231881
HSP90AB1 C6orf141 EFHC1 CILK1 LINC01564 LRRC1 RAB23 SCAT8 SENP6 IRAK1BP1 AL122017.1 PGM3 PRSS35 NT5E ENSG00000280232 SNX14 SNHG5 UBE2J1 RRAGD MDN1 CASP8AP2 ENSG00000289988 ENSG00000287397 ATG5 OSTM1
OSTM1-AS1 ENSG00000287044 ENSG00000217041 SLC60A2 SLC60A2-DT ENSG00000228624 ENSG00000285446 RWDD1 ENSG00000289304 HDDC2 TRMT11 RBM11P1 TBPL1 LOC128092253 HBS1L LOC124901405 LOC124901408 FUCA2 PPIL4 GINM1 IYD FBXO5 AL080276.2 MTRF1L LOC102724087
PACRG-AS1 Z97205.1 SFT2D1 LOC100289495 RPS6KA2 WDR27 C6orf120 ENSG00000285733 PDGFA-DT CYP2W1 SNX8 AC092171.4 MIR589 FSCN1 COXFA4 AC007029.1 TMEM106B SOSTDC1 SP4 ENSG00000290069 ENSG00000289053 HOXA5 CPVL CHN2 MTURN
NOD1 AC005154.3 ENSG00000281039 KBTBD2 AC083864.1 TRGV7 ENSG00000226212 TRG-AS1 CDK13 ENSG00000259826 HUS1 EGFR ZNF736 ZNF138 BCL7B VPS37D STX1A ELN ENSG00000279005 RCC1L GTF2IRD2B ENSG00000290729 ZP3 AC004921.2 CACNA2D1
SEMA3E SEMA3A ELAPOR2 STEAP2 CYP51A1 CYP51A1-AS1 FAM133B SAMD9 RNU4-16P TMEM130 KPNA7 ZNF789 ZNF655 ENSG00000272647 MCM7 AP4M1 AC073842.1 NYAP1 AC092849.3 GNB2 ENSG00000290830 RNU6-1136P ENSG00000271482 SRPK2 ATXN7L1
LARP1BP2 CCDC71L AC004917.1 DUS4L COG5 DUS4L-BCAP29 PNPLA8 SAMTOR MDFIC CAPZA2 ING3 FEZF1 WASL WASL-DT HYAL4 ARF5 LOC105375501 ENSG00000290319 KLHDC10 LINC03008 SLC35B4 BPGM CALD1 WDR91 ENSG00000290805
STMP1 MTPN ZC3HAV1 RNU1-58P SSBP1 WEE2-AS1 TRBV20-1 TMEM139 LOC154761 ZNF777 REPIN1 AOC1 SLC4A2 XRCC2 INSIG1 INSIG1-DT LINC01022 MIR5707 ESYT2 DYNC2I1 PRAG1 LOC105379224 RP1L1 FAM167A FDFT1
AC069185.1 DEFB134 C8orf48 PCM1 PSD3 LZTS1 SLC39A14 CHILL1 RPL23AP55 MIR6876 SDAD1P1 PTK2B PPP2CB NRG1 LETM2 AC069120.1 AC087518.1 ANK1 PLAT VDAC3 THAP1 ENSG00000286837 MCM4 ENSG00000289275 ENSG00000253455
ENSG00000253702 SNAI2 ENSG00000288761 RB1CC1 ENSG00000288818 TCEA1 AC105150.1 TOX-DT TOX AC022182.1 MTFR1 EYA1 TERF1 RDH10-AS1 RIPK2 PARAIL MIR4661 GEM INTS8 CFAP418-AS1 PTDSS1 SDC2 RPL30 ENSG00000288752 RNF19A
ODF1 LOC101927245 ENSG00000253477 ENSG00000285982 SAMD12 ENSG00000281641 TNFRSF11B DEPTOR AC016405.2 RNF139 RNF139-DT MTSS1 LOC105375750 PCAT2 ENSG00000229140 GSDMC TMEM71 ST3GAL1 ENSG00000261220 TRAPPC9 ENSG00000280326 DENND3 LINC01300 ARC SLURP2
TOP1MT PYCR3 GFUS GRINA SCRT1 CATSPERQ C8orf82 KANK1-AS1 RN7SL592P JAK2 PLGRKT PDCD1LG2 RIC1 INCR1 TUBB8P1 TEK LINGO2 NFX1 ENSG00000279489 TESK1 TPM2 PAX5 ZBTB5 ENSG00000255872 ENSG00000180071
ENSG00000204860 ADGRF5P1 TJP2 ANXA1 CEP78 ENSG00000289440 SPATA31D2P DAPK1 LOC124902204 AL355607.1 ENSG00000225511 BICD2 ZNF169 LINC02603 RNU6-669P AOPEP AL157936.1 ZNF367 AL133477.2 ZNF782 CCDC180 TDRD7 AL512590.3 NANS TBC1D2
SEC61B ALG2 ENSG00000271086 TMEFF1 SMC2 TMEM245 TXN ALAD POLE3 C9orf43 KIF12 TNFSF15 ENSG00000226604 ASTN2-AS1 GGTA1 ZBTB6 MIR181A2HG GAPVD1 SLC2A8 CDK9 MIR3960 MIR2861 ENG CERCAM ODF2
PTGES RN7SL665P QRFP POMT1 PRRT1B CFAP77 GTF3C4 DDX31 CACFD1 PAEP CAMSAP1 CARD9 ENSG00000289701 SEC16A NOTCH1 NALT1 MIR4674 AGPAT2 SNORA17A ENSG00000281808 TMEM141 ENSG00000272896 TUBB4B NELFB DPH7
ENSG00000283411 EHMT1 ARRDC1-AS1 STS CLCN4 MIR548AX MSL3 ENSG00000229083 ENSG00000231011 KLHL15 EIF2S3 ENSG00000289127 UBA1 HDAC6 PQBP1 TIMM17B OTUD5 ENSG00000288908 AMER1 AL356317.2 HDAC8 ENSG00000285547 ARMCX3 ENSG00000228275 LOC101928335
COL4A5 COL4A6 RNA5SP512 PLS3 WDR44 SLC25A5 SLC25A5-AS1 FIRRE FRMD7 ENSG00000223749 ZNF449 ZNF75D ATP11C SLITRK4 MTM1 ABCD1 RAB39B RBMY2MP AC114498.1 MIR200B AL162741.1 ACAP3 TMEM52 FAAP20 ENSG00000269896
AL139246.4 TTC34 AL354743.1 TP73-AS2 C1orf174 LINC01134 ENSG00000233304 ICMT ICMT-DT HES2 PLEKHG5 ENSG00000237436 ENSG00000237728 PER3 SLC45A1 LOC124900452 ENSG00000270282 RNA5SP40 SLC25A33 TMEM201 ENSG00000233268 AL139424.3 DFFA PEX14 CASZ1
EXOSC10 ENSG00000230337 UBIAD1 DISP3 FBXO2 FBXO44 CLCN6 MTHFR MFN2 AL096840.2 TNFRSF8 AC254633.1 TMEM51-AS2 CASP9 ENSG00000235084 HSPB7 CLCNKB CPLANE2 FBXO42 SZRD1 MFAP2 AL049569.1 PADI2 AL590644.1 IFFO2
AL137127.1 SLC66A1 AKR7A2 CAPZB TMCO4 PLA2G2C ENSG00000289402 HP1BP3 ENSG00000285794 ZNF436-AS1 NIPAL3 NCMAP ENSG00000264443 CLIC4 AL031432.3 PAQR7 AL391650.2 ZNF593 C1orf232 CNKSR1 ENSG00000278572 RPS6KA1 AHDC1 FGR FAM76A
PPP1R8 ENSG00000286433 MECR AC092265.1 RN7SL371P SNRNP40 ZCCHC17 SERINC2 COL16A1 AL136115.1 TMEM39B TXLNA AK2 PHC2 ENSG00000233246 AGO4 THRAP3 EVA1B OSCP1 SNIP1 YRDC C1orf122 BMP8A HPCAL4 MYCL
MFSD2A PPT1 FOXJ3 SLC2A1 SLC2A1-DT AC099795.1 RNU5F-1 KIF2C ZSWIM5 HPDL AKR1A1 POMGNT1 LURAP1 ENSG00000291138 TMEM275 CYP4A11 LINC00853 ENSG00000225506 ENSG00000290081 PDZK1IP1 ENSG00000271355 ATP6V0E1P4 AC099788.1 DMRTA2 MIR6500
RNF11 TTC39A COA7 CZIB CZIB-DT RNU7-95P YIPF1 DIO1 LRRC42 TCEANC2 TMEM59 MIR4781 SSBP3 TTC22 AC096536.3 AL603840.1 PRKAA2 C8B DAB1-AS1 USP1 LINC00466 ENSG00000234784 ENSG00000231622 LEPR LEPROT
CTH ZRANB2 ZRANB2-DT NEGR1 AC105271.1 ENSG00000230863 ENSG00000288543 PIGK ENSG00000289212 RNA5SP20 USP33 FUBP1 ENSG00000235756 RPL10AP4 AC104169.1 CLCA2 LINC01140 PKN2 LRRC8D ENSG00000272931 ZNF326 ENSG00000228175 BTBD8 RPAP2 GLMN
GFI1 FNBP1L ARHGAP29-AS1 MIR378G AL683887.1 ENSG00000280040 TRMT13 SASS6 RTCA ENSG00000224616 VCAM1 EXTL2 ENSG00000271578 RNPC3 RNPC3-DT NTNG1 ENSG00000289612 ENSG00000228054 TAF13 TMEM167B TMEM167B-DT AL356488.2 SCARNA2 CELSR2 PSMA5
SYPL2 ATXN7L2 AL160006.1 SLC6A17-AS1 SLC16A4 LRIF1 AL360270.3 CTTNBP2NL MOV10 SLC16A1 ENSG00000226419 LRIG2 LRIG2-DT MAGI3 PHTF1 BCL2L15 DCLRE1B AP4B1 OLFML3 CSDE1 NGF MAB21L3 PTGFRN LOC105378933 AL139420.2
ENSG00000224238 WARS2 WARS2-AS1 ENSG00000249798 SEC22B AC244453.2 ENSG00000226028 AC239800.2 NUDT17 PEX11B GNRHR2 NBPF12 RNVU1-8 OR13Z1P BCL9 NBPF11 H3C13 MRPS21 ENSA LOC112268239 GOLPH3L SETDB1 MLLT11 GABPB2 SELENBP1
MRPL9 OAZ3 RPTN ENSG00000289062 SPRR1A SPRR3 SPRR1B SPRR2B LOC101928009 S100A6 S100A5 DENND4B ENSG00000289935 AL358472.3 RPS27 TPM3 IL6R IL6R-AS1 KCNN3 FLAD1 ZBTB7B SLC50A1 MUC1 FDPS AL353807.2
RXFP4 IQGAP3 ARHGEF11 KRT8P45 FCRL4 IFI16 ACKR1 PIGM DCAF8 DCAF8-DT AL121985.1 CD244 ENSG00000213080 B4GALT3 FCRLB DUSP12 C1orf226 RGS4 TADA1 RPS17P6 CD247 AL359962.3 MPC2 DCAF6 ENSG00000289466
Z97200.1 MIR3120 MIR214 FASLG AL022310.1 AL139142.1 RPL13P7 BRINP2 TEX35 LOC101928866 SOAT1 AXDND1 TDRD5 QSOX1 GLUL RNASEL LINC01686 LAMC1 LAMC2 TSEN15 ENSG00000290066 ENSG00000228238 LINC01036 ENSG00000235083 CFH
ENSG00000289697 ASPM ZBTB41 ENSG00000290127 C1orf53 LOC124900414 TNNT2 CSRP1 CSRP1-AS1 ENSG00000223774 PPP1R12B CHI3L1 SNRPE SOX13 AL592146.2 GOLT1A LRRN2 NUAK2 SLC60A1 MIR6769B RASSF5 DYRK3 IL10 C4BPB ENSG00000237074
HSD11B1 ENSG00000236136 UTP25 RNU5A-8P TRAF5 FLVCR1 FLVCR1-DT RPS6KC1 PTPN14 ESRRG RRP15 IARS2 ENSG00000227925 TLR5 LOC124904522 SUSD4 CCDC185 RN7SKP49 LOC102723834 H3-3A ENSG00000272562 LINC01703 PSEN2 CDC42BPA RPS18P3
LOC105373289 LINC02809 MIR3620 LOC101927401 TRIM11 AL139288.1 LINC02815 RAB4A RAB4A-AS1 ABCB10 LINC01682 PGBD5 LOC124904544 COG2 EXOC8 SIPA1L2 AL161640.2 ENSG00000282097 ENSG00000289377 AL732292.2 B3GALNT2 GNG4 EDARADD AL359259.1 LINC01139
AL359551.1 RNU5F-8P ENSG00000234872 EXO1 ENSG00000288723 MAP1LC3C TUBB8P6 SPMIP3 COX20 BX323046.2 ENSG00000272195 KIF26B SMYD3 ENSG00000227953 ENSG00000252011 NLRP3 OR2L8 ZNF672 PGBD2 DIP2C WDR37 IDI1 LOC124902532 PFKP PITRM1-AS1
ENSG00000288755 ENSG00000233117 AL355303.1 CALML3 ENSG00000205488 GDI2 AL596094.1 ANKRD16 IL15RA LINC02649 KIN ATP5F1C ENSG00000236420 SFTA1P DHTKD1 MIR548Q OPTN CCDC3 ENSG00000289266 MCM10 AL355870.1 BEND7 MIR4293 RPP38 RPP38-DT
TRDMT1 VIM ST8SIA6 MIR1915HG MIR1915 AL358780.1 DNAJC1 OTUD1 AL512603.2 ARHGAP21 THNSL1 ENSG00000236894 FAM238C MPP7 ENSG00000282996 RPSAP10 WAC ENSG00000232624 SVIL-AS1 LOC105376473 MIR938 RN7SL241P ENSG00000241621 ZEB1-AS1 KIF5B
AL353600.1 AL392046.1 RPL7P37 ENSG00000290535 SEPTIN7P9 LOC441666 MIR5100 RASGEF1A LINC02633 RNU6ATAC11P ZNF487 ENSG00000230565 ENSG00000226808 LOC105378289 ENSG00000231187 TMEM273 OGDHL AC069547.2 SGMS1 ASAH2B AL589794.2 ENSG00000122872 TMEM26 TMEM26-AS1 ENSG00000289834
LOC124902439 ENSG00000235489 HERC4 HNRNPH3 STOX1 SUPV3L1 TACR2 TSPAN15 COL13A1 VSIR MIR7152 CHST3 SPOCK2 ASCC1 ANAPC16 ECD FAM149B1 PPP3CB PPP3CB-AS1 SEC24C LOC124902453 CHCHD1 ENSG00000288823 NDST2 ENSG00000272916
ENSG00000226253 SAMD8 ZNF503 ZNF503-AS2 AC010997.3 ENSG00000277981 AC012560.1 LINC00856 PPIF SFTPA1 ENSG00000235924 ANXA11 MAT1A NRG3 AL096706.1 GPR15LG LOC124902473 LDB3 ENSG00000271880 AL136982.7 SHLD2 GLUD1 MINPP1 ENSG00000286445 LIPN
HTR7 ANKRD1 FGFBP3 FGFBP3-AS1 MARCHF5 IDE KIF11 CYP2C18 TM9SF3 SLIT1 AL355490.2 RRP12 PGAM1 MMS19 UBTD1 CUTC CYP2C23P BLOC1S2 ENSG00000231188 SEC31B MRPL43 TWNK ENSG00000288844 LBX1 FGF8
NPM3 KCNIP2 LDB1 PSD FBXL15 CUEDC2 TRIM8 ENSG00000272933 AL121929.1 ENSG00000289972 SLK ENSG00000289744 LOC102724351 RN7SL524P SFR1 LINC02624 LINC02661 GPAM ENSG00000288938 ZDHHC6 VTI1A MIR4295 ENSG00000288933 RPL15P13 PNLIPRP3
PDZD8 LINC02944 FAM204A CACUL1 NANOS1 LINC03036 TIAL1 WDR11 WDR11-DT FGFR2 AC063960.1 AL445237.1 AL731577.2 ENSG00000289280 TEX36 LOC283038 FANK1-AS1 ENSG00000287326 PTPRE LOC124900609 ENSG00000230098 TCERG1L BNIP3 AL451069.2 LRRC56
MIR210 MIR210HG IRF7 AP006621.2 PIDD1 PNPLA2 CD151 TSPAN4 MUC6 DUSP8 KRTAP5-AS1 TNNT3 CD81 LOC105376520 TSSC4 NAP1L4 OSBPL5 MRGPRE ZNF195 RHOG APBB1 RRP8 ILK TAF10 MRPL17
SYT9 AC107884.2 AC116456.1 SWAP70 LINC02709 SBF2-AS1 LINC02752 DKK3 RN7SKP151 AC009869.1 PLEKHA7 ENSG00000290957 NUCB2 SAA1 RNA5SP334 LDHA TSG101 ENSG00000289499 PTPN5 CSRP3 E2F8 ANO3 ENSG00000254819 LGR4 LGR4-AS1
AC110058.1 WT1 EIF3M PRRG4 FBXO3 LINC02722 CAPRIN1 LOC101929918 AC090692.3 COMMD9 HSD17B12 AC087521.3 TP53I11 SYT13 FREY1 AC068385.1 LARGE2 ZNF408 ARHGAP1 F2 MADD SLC39A13 SLC39A13-AS1 CELF1 KBTBD4
NDUFS3 AGBL2 ENSG00000254780 MIR3161 ENSG00000238041 AP000781.1 SELENOH ENSG00000254732 ZFP91 ENSG00000255073 CNTF ENSG00000280010 ENSG00000254786 FAM111A OR5AN2P OR5A2 MS4A6A TMEM132A VPS37C TKFC DDB1 TMEM258 FEN1 MIR611 RAB3IL1
TUT1 ENSG00000255508 LBHD1 UQCC3 TAF6L AP001160.2 STX5 STX5-DT TEX54 SNHG1 SNORD25 SNORD26 RN7SL596P NAA40 COX8A ENSG00000256100 PLCB3 BAD ESRRA MIR7155 ENSG00000289058 RASGRP2 MIR192 MIR194-2 ATG2A
PPP2R5B GPHA2 SNX15 TM7SF2 AP003068.1 ENSG00000278952 SPDYC CAPN1-AS1 DPF2 TIGD3 ENSG00000289231 NEAT1 ENSG00000277599 ENSG00000278050 LTBP3 ENSG00000279093 EHBP1L1 ENSG00000289339 PCNX3 SIPA1 CTSW FIBP BANF1 EIF1AD YIF1A
CCS CCDC87 RBM14 RBM14-RBM4 LRFN4 PC KDM2A SSH3 PPP1CA RPS6KB2 GPR152 CABP4 AIP FAM86C2P ENSG00000289908 GAL ENSG00000250508 TPCN2 AP003555.1 LINC02753 AP000487.2 CTTN ENSG00000246889 KRTAP5-14P KRTAP5-11
RNF121 XNDC1N XNDC1N-ZNF705EP-ALG1L9P ANAPC15 AP003785.1 PDE2A PDE2A-AS1 AP002761.4 ARHGEF17-AS1 LOC100421622 ENSG00000255136 AP001972.2 SNORD15A KLHL35 ENSG00000255326 AP000785.1 WNT11 LINC02761 ENSG00000254755 AP001189.4 CLNS1A INTS4 KCTD14 LOC124902723 THRSP
TENM4 DDIAS CREBZF EED ENSG00000288809 PRSS23 AP005436.3 FAT3 ENSG00000279454 CEP295 TAF1D BKGD ENSG00000284057 PANX1 AP000943.1 ENSG00000255666 CEP57 CCDC82 JRKL ENSG00000255059 ARHGAP42-AS1 TRPC6 KIAA1191P2 TMEM123 TMEM123-DT
MMP20 PDGFD ENSG00000289383 AASDHPPT KBTBD3 CWF19L2 DDX10 ENSG00000254730 POU2AF3 POU2AF1 CRYAB HSPB2 HSPB2-C11orf52 RNU6-893P TTC12 TTC12-DT RNU6-1107P APOA5 SMIM35 CENATAC ENSG00000255121 HINFP NLRX1 MCAM ENSG00000289553
MIR100HG ZNF202 ENSG00000290080 ESAM-AS1 ROBO4 DCPS TIRAP-AS1 ZNF123P BARX2 PRDM10 PRDM10-DT APLP2 NTM VPS26B ENSG00000256540 SLC6A12-AS1 AC005293.1 ENSG00000255669 NRIP2 TEX52 FOXM1 RHNO1 TSPAN9 ENSG00000242444 VWF
TAPBPL CD27-AS1 ZNF384 ENSG00000289303 CD4 TPI1 MIR200C MIR200CHG RPS20P29 ENSG00000255885 NECAP1 ENSG00000279865 GOT2P3 RNU7-60P LINC01252 BCL2L14 AC008115.1 RPS6P1 FAM234B EMP1 AC073651.1 STRAP MGST1 PLEKHA5 RECQL
GOLT1B LDHB ENSG00000285854 IRAG2 DNAI7 ETFRF1 SSPN AC022509.4 RNA5SP354 AC092747.1 ENSG00000256056 HMGB1P49 KLHL42 MANSC4 AC009511.2 CCDC91 AC022364.1 FAR2 CAPRIN2 LINC00941 AC010198.1 AMN1 AMN1-AS1 ENSG00000256372 AC048344.4
RNU6-494P LINC02406 KIF21A CNTN1 ENSG00000257225 SCAF11 ENSG00000289046 PCED1B PCED1B-AS1 ENDOU AC004241.2 AC004241.4 AC004466.3 RPS10P20 WNT10B KMT2D C1QL4 DNAJC22 SPATS2 BCDIN3D AQP6 COX14 AC074032.1 RNU6-1093P FAM186A
ENSG00000257137 LINC00592 ENSG00000257649 AC121757.1 KRT4 TNS2 SPRYD3 ENSG00000257808 ESPL1 PCBP2 HOXC9 HOXC5 MIR615 CMARR OR6C2 ENSG00000290754 DGKA ESYT1 AC034102.6 MYL6B MYL6 MYL6B-AS1 RN7SL809P ACKR5 COXFA4L2
MBD6 DDIT3 CTDSP2 AC080011.1 TAFA2 MIRLET7I LINC01465 SRGAP1 KICS2 GNS ENSG00000288591 MSRB3 LINC02454 ENSG00000256083 RPL21P18 LLPH LLPH-DT CAND1 NTAN1P3 IL26 RAB3IP-DT LOC124900332 AC090503.1 ATXN7L3B AC025257.1
ENSG00000257497 LOC124900321 RPL10P13 BBS10 ZDHHC17 PPP1R12A PPP1R12A-AS1 MYF6 ENSG00000258215 ACSS3 ENSG00000258358 ENSG00000258179 BTG1 PLEKHG7 ENSG00000257345 AC138123.1 NUDT4 ENSG00000257252 MRPL42 ENSG00000258271 PLXNC1 VEZT FGD6 ENSG00000289510 PGAM1P5
HAL ENSG00000257878 CDK17 MIR4495 RNU4-41P GARIN6 GAS2L3 UTP20 ARL1 AC063948.1 GNPTAB DRAM1 DRAM1-AS1 ENSG00000257415 ENSG00000257994 NFYB TXNRD1-AS1 RNA5SP371 PWP1 ENSG00000257951 ISCU UNG KCTD10 UBE3B TRPV4
MIR4497 GIT2 GPN3 FAM216A RPL6 PTPN11 AC089999.1 SDSL AC009731.1 RBM19 LOC105369998 AC079384.1 HSPB8-AS1 AC004263.1 RNU4-2 MLEC AC069234.1 ENSG00000213137 OASL P2RX4 ANAPC5 ORAI1 RHOF AC084018.1 AC084018.2
VPS37B MPHOSPH9 MTRFR RPL27P12 ENSG00000286092 ENSG00000280097 ENSG00000279087 UBC MIR5188 TMEM132D RIMBP2 ENSG00000279650 ENSG00000280002 AC073578.5 PUS1 ENSG00000255992 EP400 AC138466.1 LINC02361 AC079031.2 P2RX2 ZNF605 LOC124903064 ENSG00000238132 MIR4499
IL17D AL161772.1 FGF9 ENSG00000289860 PARP4 ENSG00000231417 MTMR6 AL159978.1 ENSG00000223782 RPL21 ENSG00000234772 ENSG00000275294 RASL11A LNX2 ENSG00000186184 ENSG00000289302 USPL1 ENSG00000236094 N4BP2L1 RFXAP ALG5 SUPT20H FREM2 ENSG00000225221 STOML3
PROSER1 NHLRC3 AL590064.1 DNAJC15 ENOX1 AL162713.2 ENSG00000280060 ENSG00000226519 SMIM2-AS1 ENSG00000277831 ENSG00000225727 TPT1 ENSG00000170919 SIAH3 RUBCNL LRCH1 ENSG00000234590 SETDB2 ENSG00000288765 TDRD3 DACH1 RNY1P5 AL353660.1 LOC124903185 SLAIN1
MIR3665 ENSG00000277914 ENSG00000261666 AL354811.2 LINC00391 SOX21 SOX21-AS1 AL353581.1 NALCN RPL35P9 ENSG00000227248 RN7SL783P ENSG00000279965 LINC01044 AL356740.3 ADPRHL1 RASA3 PARP2 AL355075.4 RPPH1 AL355075.3 METTL17 NDRG2 AL161668.4 AL161668.1
HNRNPC ENSG00000259068 TRAJ52 DAD1 MMP14 BCL2L2-PABPN1 PABPN1 THTPA AL136295.2 TINF2 ENSG00000289979 RABGGTA AL096870.6 AL096870.8 ADCY4 ENSG00000258973 CBLN3 ENSG00000287481 SCFD1 ENSG00000258897 BAZ1A BAZ1A-AS1 SRP54 ENSG00000258704 NKX2-8
AL121790.2 GEMIN2 ENSG00000286099 MIS18BP1 RNA5SP384 RN7SL1 ARF6 CDKL1 AL359397.1 LINC00640 ENSG00000258537 AL365295.1 AL355773.1 GPR135 ENSG00000258692 ENSG00000258952 TRMT5 SLC38A6 CDC50B ENSG00000258989 ENSG00000186369 AL390816.2 RNU7-116P AL161756.1 HSPA2-AS1
ENSG00000214759 RPL21P7 FUT8 ENSG00000276116 RPL21P8 MIR625 CCDC196 GPHN GARIN2 PLEKHH1 PIGH ENSG00000289626 ENSG00000258967 DCAF5 GALNT16 AL359317.1 SLC10A1 TTC9 TTC9-DT AC004817.3 SNORD56B RN7SL683P AC004828.2 LOC100420966 PAPLN
ENSG00000133961 ACOT2 ALDH6A1 LIN52 LOC100419503 FCF1 AREL1 ACYP1 TMED10 AL691403.2 RNU4ATAC14P FLVCR2 TTLL5 ERG28 IFT43 LINC02289 ENSG00000205579 SEL1L AL049775.3 SPATA7 AL162171.1 EML5 PSMC1 ENSG00000275198 LINC00642
SNORA11B AL135818.2 CCDC88C CCDC88C-DT AL133240.1 SLC24A4 UBR7 GON7 AL132642.1 DDX24 IFI27L1 SERPINA3 CLMN LINC02292 SYNE3-AS1 ATG2B GSKIP LINC01550 MIR151B BEGAIN LINC00523 HSP90AA1 BAG5 COA8 ENSG00000256500
XRCC3 ATP5MJ TDRD9 INF2 AL512356.4 TEX22 IGHVIII-13-1 NBEAP4 NIPA1 LOC105370728 SNORD64 PWAR5 SNORD115-14 LINC02346 LINC02248 GABRA5 HERC2P9 TRPM1 KATNBL1 AQR LOC105370764 ENSG00000289289 DPH6 DPH6-DT MIR4510
ENSG00000261635 ENSG00000175779 ENSG00000278621 ENSG00000259409 PAK6-AS1 RPUSD2 GCHFR SPINT1 SPINT1-AS1 VPS18 DLL4 MAPKBP1 CAPN3 ENSG00000260282 SPG11 SORD SHF AC051619.7 AC090527.3 RN7SKP101 FBN1-DT CEP152 ENSG00000259700 SECISBP2L SLC27A2
GABPB1 ENSG00000244879 GABPB1-IT1 ENSG00000242737 AC020891.1 TMOD3 LEO1 AC023906.2 RPS13P8 ENSG00000280362 CCPG1 PIERCE2 ENSG00000261072 ZNF280D LINC03065 ADAM10 ENSG00000286897 SLTM RNF111 CCNB2 BNIP2 ENSG00000259238 ENSG00000273721 ENSG00000259513 VPS13C
ENSG00000259251 C2CD4A ENSG00000291020 GOLGA2P11 CA12 SNX22 CSNK1G1 SLC51B CLPX RNU5A-1 ENSG00000259346 DENND4A FEM1B ENSG00000260657 KIF23 KIF23-AS1 UACA LARP6 MYO9A SENP8 HEXA HEXA-AS1 ENSG00000260729 NPTN LOXL1
STOML1 SEMA7A AC105137.2 IMP3 AC105020.6 ENSG00000260892 ETFA ISL2 RCN2 PSTPIP1 ENSG00000278991 PSMA4 ST20-MTHFS ENSG00000288604 ZFAND6 FAH IL16 RPS17 ENSG00000278013 ENSG00000284803 AP3B2 ENSG00000259315 ENSG00000279758 SNHG21 AC105339.6
ENSG00000291028 ZSCAN2 ENSG00000259375 MIR1276 ENSG00000259195 RNU7-195P POLG POLG-DT POLGARF LOC105371031 TICRR KIF7 MESP2 LOC105370969 FES UNC45A SLCO3A1 ENSG00000258754 ENSG00000258476 AC012409.1 ENSG00000250825 LINC02351 FAM169BP IGF1R ENSG00000259424
